Organism: Danio rerio
Source: Alliance of Genome Resources disease annotations
Evidence codes: IEA electronic annotation

Associated genes (13):
- btbd9 (BTB domain containing 9): implicated via orthology, IEA based on BTBD9 (Dme), Btbd9 (Mmu)
- cnp (2',3'-cyclic nucleotide 3' phosphodiesterase): marker via orthology, IEA based on CNP (Hsa)
- drd3 (dopamine receptor D3): implicated via orthology, IEA based on Drd3 (Mmu)
- meis1a (Meis homeobox 1 a): implicated via orthology, IEA based on CUP9 (Sce), Meis1 (Mmu), unc-62 (Cel)
- meis1b (Meis homeobox 1 b): implicated via orthology, IEA based on CUP9 (Sce), Meis1 (Mmu), unc-62 (Cel)
- meis2a (Meis homeobox 2a): implicated via orthology, IEA based on CUP9 (Sce), unc-62 (Cel)
- meis3 (myeloid ecotropic viral integration site 3): implicated via orthology, IEA based on CUP9 (Sce), unc-62 (Cel)
- pknox1.1 (pbx/knotted 1 homeobox 1.1): implicated via orthology, IEA based on CUP9 (Sce)
- pknox1.2 (pbx/knotted 1 homeobox 1.2): implicated via orthology, IEA based on CUP9 (Sce)
- pknox2 (pbx/knotted 1 homeobox 2): implicated via orthology, IEA based on CUP9 (Sce)
- ptprdb (protein tyrosine phosphatase receptor type Db): marker via orthology, IEA based on Ptprd (Rno)
- slc11a2 (solute carrier family 11 member 2): marker via orthology, IEA based on SLC11A2 (Hsa)
- tfa (transferrin-a): implicated via orthology, IEA based on TF (Hsa)

Disease: restless legs syndrome
A central nervous system disease characterized by throbbing, pulling creeping or other unpleasant sensations in the legs and the irresistible urge to move them.
Identifier: DOID:0050425
Synonyms: Ekbom syndrome; hereditary acromelalgia; PERIODIC LIMB MOVEMENTS IN SLEEP; Restless Legs; Restless Leg Syndrome; WED
Parent terms: is a syndrome; is a Intrinsic Sleep Disorders; is a Parasomnias
